# ESRRA GM12878 HG19

Organism: Homo sapiens
Source: ChEA3, ENCODE ChIP-seq library
Content: genes bound by the factor in one ENCODE ChIP-seq experiment

Putative targets (937):
AAMP, ABCA17P, ABCA2, ABCA3, ABCF2, ABHD16B, ABHD3, ABHD8, ACO2, ACP5, ACSF3, ACTN3, ADNP, ADPGK, ADPRS, ADRM1, AFG3L2, AGAP11, AGO1, AGO2, AIFM2, AIMP2, AKAP8L, AKIRIN1, ALG10,
ANAPC2, ANGEL1, ANKRD24, ANKRD9, ANO8, ANTKMT, API5, APOB, APOBEC3C, ARFRP1, ARHGAP11B, ARL6IP4, ASB16, ASPSCR1, ATAD3B, ATF1, ATF4, ATG4B, ATG4D, ATMIN, ATP5F1B, ATP5F1D, ATP5MC3, ATP5ME, ATP5MF,
ATP5MF-PTCD1, ATP5MG, ATP5PO, ATP6V0B, ATP6V0C, ATP6V0CP3, ATP9B, ATXN7L2, AURKAIP1, B3GALNT2, B4GALT5, B4GALT7, BAMBI, BAP1, BAZ1B, BET1L, BFAR, BHLHE22, BIRC5, BMS1, BMS1P4, BOLA3, BOLA3-DT, BPTF, BRIX1,
BRWD1, BRWD1-AS2, BTG1, CA11, CAP1, CAPN15, CAPS2, CARMIL2, CARS1, CASKIN2, CATSPERG, CBX7, CBX8, CCAR2, CCDC127, CCDC146, CCDC57, CCDC78, CCDC85C, CCNA2, CCNE1, CCNL1, CCNL2, CCNT2, CCT4,
CD8A, CD99L2, CDC25B, CDCA3, CDCA5, CDHR2, CDK9, CDT1, CELA2A, CELSR3, CEND1, CENPU, CEP43, CHCHD10, CHD9, CHKA, CHMP4B, CHPF, CHRAC1, CIAO1, CIAO3, CIAPIN1, CIDECP1, CIRBP, CLPB,
CLPP, CLTB, CLUH, CLYBL, CNIH4, CNOT3, CNOT6, COIL, COL9A2, COMTD1, COPS9, COQ9, COX10, COX19, COX4I1, COX5A, COX6C, COX7C, COX8A, CPPED1, CPSF1, CPSF3, CREB3L3, CRIP1, CS,
CSF3, CSNK1G2, CTDP1, CTNNB1, CTSA, CTU1, CTU2, CUL4A, CUL7, CWC25, CX3CL1, CYB5A, CYB5D2, CYBA, CYC1, CYP11A1, CYP4V2, CYTH1, DAP3, DAZAP1, DCAF10, DCP1A, DCPS, DCTPP1, DDOST,
DDX11L2, DDX39A, DDX51, DDX55, DEF6, DEF8, DEPDC5, DGAT1, DHRS12, DIABLO, DIP2A, DNAJA1, DNAJB2, DNAJC11, DNAJC27, DNAJC27-AS1, DNASE1, DNLZ, DNMT3A, DOT1L, DPP8, DPY19L4, DRAP1, DRC8, DSTYK,
DTYMK, DUS1L, DUSP2, DXO, DYNLL1, E2F6, EDC4, EEF1D, EFNA4, EIF2D, EIF3G, ELAVL3, EMC1, EMC3, EMC4, EMC8, EME2, EMG1, EMX1, ENDOG, ENO1, ENO1-AS1, ENO3, EP400, EPS15,
ESRRA, EXD3, EXOSC4, FABP5P3, FAHD1, FAHD2A, FAM131A, FAM168B, FANCD2, FASN, FASTKD1, FASTKD4, FASTKD5, FBXL15, FBXL9P, FBXO31, FCER2, FCHO2, FEM1A, FEM1B, FGD6, FHAD1, FIBCD1, FKBP11, FOXJ3,
FOXK2, FRAT2, FRG1, FRS3, FSCN1, GABARAPL3, GALE, GAN, GAPDH, GARIN5A, GATB, GATC, GBA2, GDI2, GFER, GFUS, GGA3, GGNBP2, GGT5, GH1, GIPR, GK, GLI4, GLRX3, GLUD1,
GNAI2, GOLGA2, GOLGA3, GOT1, GPALPP1, GPI, GPR107, GPR155, GPR179, GPR3, GRSF1, GSK3A, GSTCD, GSTM4, GTPBP3, GTPBP4, GUSB, GUSBP1, GUSBP11, H1-10, H1-10-AS1, HAGH, HAGHL, HCFC1, HDAC1,
HDAC11, HDDC2, HEATR5A, HECA, HES4, HIGD2A, HNRNPA1L2, HNRNPAB, HPS4, HSPA6, HSPA9, HYAL2, ID2, IFI30, IFRD2, IFT20, IFT70B, IGHMBP2, IL2RB, ING1, INHBA, INKA1, INTS1, INTS10, INTS12,
IQCE, IRF2BP1, ISG20L2, ISOC2, ITFG2, ITGB1BP1, ITPKA, JOSD2, JRK, JUN, JUNB, KANSL3, KBTBD2, KBTBD4, KBTBD7, KCNH4, KCTD21, KCTD5, KDM3B, KDSR, KEAP1, KGD4, KLC1, KLHDC9, KLHL24,
KMT2A, KMT2B, KMT2C, KPTN, KXD1, LARP1B, LARS1, LARS2, LATS2, LBH, LCN12, LCN8, LCORL, LDLR, LETM1, LIMD1, LINC00235, LINC00273, LMTK2, LONP2, LOXHD1, LRFN4, LRRC14, LRRC37A3, LSM14B,
MAF1, MAFA, MAGED1, MAGOH, MANF, MAP1LC3B, MAP2K1, MAPK8IP3, MAPK9, MAPRE1, MAST3, MCL1, MCRIP2, MDH2, MED23, MED26, MED4, MED9, MEGF8, METTL25B, METTL9, MEX3A, MFN2, MFSD11, MFSD12,
MICOS10, MIDN, MIEF1, MIR1207, MIR1227, MIR153-1, MIR1537, MIR2861, MIR3189, MIR3190, MIR3191, MIR3677, MIR3939, MIR3960, MIR4437, MIR4479, MIR4519, MIR4647, MIR4651, MIR4674, MIR4690, MIR4721, MIR4727, MIR4750, MIR636,
MIR760, MIR937, MMAB, MMP23B, MORN1, MORN3, MPC1, MPV17L2, MRPL12, MRPL20, MRPL21, MRPL34, MRPL36, MRPL4, MRPL41, MRPL43, MRPL48, MRPL55, MRPS34, MRPS7, MRTO4, MSANTD4, MST1, MST1P2, MTCH2,
MTERF3, MTFP1, MTFR1L, MTG1, MUL1, MVK, MZB1, MZT2B, NAA20, NADK, NAGS, NARS1, NDRG3, NDUFA1, NDUFA10, NDUFA6, NDUFA9, NDUFB10, NDUFB9, NDUFS3, NDUFS6, NDUFS7, NDUFV1, NDUFV3, NELFB,
NEURL2, NFIC, NFKBIE, NIPSNAP1, NIPSNAP2, NLRX1, NME3, NOC4L, NOM1, NOP16, NOTCH1, NOTCH2NLA, NOXA1, NOXO1, NPAS4, NPLOC4, NPRL3, NR2F6, NR3C1, NRSN2, NSFL1C, NT5C, NTAN1, NTHL1, NUBP2,
NUDT16L1, NUDT18, NUDT22, NUDT3, NUDT7, NUDT8, NUFIP1, NUP210, NUP98, NUS1, OAZ1, ODAD1, OGDH, OGDHL, OSBPL2, OVCA2, P2RX1, P2RY11, P2RY8, PABPC4, PANK4, PAOX, PAQR4, PARL, PARN,
PARP3, PCBD2, PCGF5, PCID2, PCNT, PCSK4, PDCD6, PDE4A, PDE8A, PDPK1, PDSS1, PEMT, PEX10, PEX14, PFDN4, PFKP, PFN1, PGAP2, PHB2, PHF1, PHF20L1, PHF5A, PHF7, PHLDA1, PIAS2,
PIGG, PIM3, PINK1, PIP5K1C, PKM, PLEKHG1, PLEKHJ1, PLIN3, PLK3, PMS2, PMS2P4, PNKD, PNPLA7, POLE, POLG, POLM, POLR2J4, POLR2L, POLR3K, POMT1, POR, PPIA, PPIF, PPP1CA, PPP1R16B,
PPP1R17, PPP1R3B, PPP2R3B, PPP3CC, PPTC7, PRDM4, PRELID3B, PRICKLE4, PRR14L, PRR25, PRSS27, PSCA, PSD, PSMD11, PSMD2, PSMD8, PSMG3, PSMG3-AS1, PTDSS1, PTPN7, PXMP2, PYCR2, PYY, QTGAL, RAB5C,
RAB8A, RABEP2, RABGEF1, RAC3, RAD1, RALBP1, RALGAPA1, RANBP1, RANBP10, RASA2, RASGRP2, RBM15B, RBM17, RBM38, RBM42, RCE1, RCOR1, RECQL4, REEP6, RELB, RER1, RFX2, RGP1, RHOG, RHOT2,
RHOV, RIC8A, RILP, RNF113A, RNF123, RNF151, RNF166, RNF207, RNF216P1, RNPC3, RNPS1, RPL29, RPL38, RPL41, RPL8, RPN1, RPS19BP1, RPS2, RPS25, RPS7, RRM1, RRN3P1, RRP1, RRP15, RRP9,
RSAD1, RSL1D1, RSPH6A, S1PR4, SBDS, SBDSP1, SCAP, SCGB1C1, SCNN1G, SCRIB, SDC1, SDHA, SDHD, SEC16A, SELENOP, SEPTIN7P2, SERINC5, SF3A2, SF3A3, SFTPB, SFXN4, SGMS1, SH2B1, SHARPIN, SHLD2,
SIK1, SIK3, SIPA1, SIRT5, SIRT6, SIX5, SLC12A4, SLC17A7, SLC1A5, SLC25A22, SLC25A23, SLC25A39, SLC25A5, SLC25A5-AS1, SLC25A53, SLC25A6, SLC27A1, SLC27A5, SLC2A1, SLC33A2, SLC35B2, SLC35C1, SLC35E1, SLC39A3, SLC7A5P2,
SLC8B1, SLK, SLX9, SMARCD2, SMG1, SMPD4, SNAPC5, SNHG12, SNHG7, SNHG9, SNORA16A, SNORA17A, SNORA17B, SNORA44, SNORA61, SNORA64, SNORA78, SNORD138, SNORD59A, SNORD59B, SNORD99, SNRNP25, SNRPA, SNRPB2, SNRPE,
SNX6, SOX12, SPAG9, SPECC1, SPRR4, SPSB3, SRRD, SRRM3, SRSF2, SRSF9, SSNA1, ST3GAL2, STAG3L4, STAU1, STEAP1, STK11, STK25, STN1, STX18, STX18-AS1, STYXL1, SWI5, SYCE3, SYNGR3, SYT7,
TACC3, TACO1, TAOK2, TAPBPL, TARS3, TATDN1, TBC1D10C, TBC1D14, TBL3, TCF3, TCIRG1, TEX22, TFAP4, TFEB, TGM2, THAP4, TIGD5, TIMCC, TIMM10, TIMM13, TIMM50, TIMM8B, TIPE1, TKT, TLE5,
TM7SF2, TMCO4, TMEM11, TMEM115, TMEM127, TMEM129, TMEM160, TMEM161B, TMEM167B, TMEM183A, TMEM183BP, TMEM185B, TMEM187, TMEM198, TMEM208, TMEM222, TMEM41A, TMSB10, TNFAIP1, TOB2, TOLLIP, TOMM22, TOMM5, TOP3B, TOR1B,
TP53INP2, TPD52L2, TPI1, TPRN, TPT1, TRAF2, TRAP1, TRAPPC10, TRAPPC2B, TRAPPC4, TRIAP1, TRIP4, TRMT2A, TRMT61A, TRPT1, TSC2, TSEN54, TSNAXIP1, TSPAN4, TSR2, TSSC4, TTC33, TTC39B, TTLL11, TUBA4A,
TUBA4B, TUFM, TVP23B, TYMS, TYW1, TYW1B, UBAC1, UBALD1, UBE2F, UBE2F-SCLY, UBE2I, UBOX5, UBR4, UBXN6, UCKL1, UCKL1-AS1, UFSP1, UIMC1, UPP1, UQCRC1, USP1, USP19, USP31, USP35, USP36,
USP42, USP5, USP9X, VAV2, VCL, VDAC1, VEZT, VPREB3, VPS28, VPS37B, VPS37D, VSIG10L, WAS, WASH2P, WDR24, WDR45B, WDR70, WHRN, WTAP, XIST, XRCC3, YDJC, YIPF2, YWHAE, YY1AP1,
ZBED5, ZBTB21, ZBTB40, ZC2HC1C, ZC3H10, ZC3H6, ZC3HC1, ZDHHC23, ZDHHC24, ZER1, ZFP14, ZFP3, ZFPL1, ZFYVE21, ZGPAT, ZNF141, ZNF165, ZNF211, ZNF273, ZNF276, ZNF282, ZNF286A, ZNF302, ZNF33A, ZNF341,
ZNF354A, ZNF394, ZNF417, ZNF430, ZNF44, ZNF487, ZNF500, ZNF527, ZNF547, ZNF554, ZNF561, ZNF569, ZNF570, ZNF579, ZNF580, ZNF581, ZNF586, ZNF593, ZNF606, ZNF70, ZNF721, ZNF746, ZNF76, ZNF763, ZNF764,
ZNF767P, ZNF768, ZNF774, ZNF775, ZNF787, ZNF805, ZNF827, ZNF837, ZNF843, ZSCAN2, ZSWIM6, ZZEF1
